GO term: porphyrin-containing compound metabolic process
Species: Canis lupus familiaris
Database: Gene Ontology annotations
Description: The chemical reactions and pathways involving any member of a large group of derivatives or analogs of porphyrin. Porphyrins consists of a ring of four pyrrole nuclei linked each to the next at their alpha positions through a methine group.
Identifier: GO:0006778
Parent terms: is a tetrapyrrole metabolic process
Child terms with annotated genes: porphyrin-containing compound biosynthetic process (17); porphyrin-containing compound catabolic process (5); heme metabolic process (21); uroporphyrinogen III metabolic process (1)
Aspect: biological process
Evidence codes: IEA electronic annotation

Genes annotated directly (3):
- ABCB6 (ATP binding cassette subfamily B member 6): involved in, IEA
- ALAS1 (5'-aminolevulinate synthase 1): involved in, IEA
- ALAS2 (5'-aminolevulinate synthase 2): involved in, IEA

Further genes annotated to more specific terms (19):
A0A8I3PHD0, ABCB10, ABCC2, ALAD, BLVRA, BLVRB, COX10, COX15, CPOX, FECH, FLVCR1, HMBS, HMOX1, HMOX2, PGRMC1, PPOX, RSAD1, UROD, UROS
